Organism: Homo sapiens
Source: Rat Genome Database disease ontology annotations
Evidence codes: EXP inferred from experiment; IAGP association of genotype and phenotype; ISS sequence or structural similarity

Genes annotated directly (1):
- SLC4A11 (solute carrier family 4 member 11): EXP from CTD; IAGP from ClinVar; IAGP from OMIM; 5 more

Disease: congenital hereditary endothelial dystrophy of cornea
A corneal endothelial dystrophy that has material basis in homozygous or compound heterozygous mutation in the SLC4A11 gene, which encodes a sodium borate cotransporter, on chromosome 20p13 and is characterized by thickening and opacification of the cornea, altered morphology of the endothelium, and secretion of an abnormal collagenous layer at the Descemet membrane.
Identifier: DOID:0060649
Synonyms: CHED; CHED2; congenital hereditary endothelial dystrophy of the cornea; corneal dystrophy, congenital hereditary endothelial; corneal endothelial dystrophy 2; corneal endothelial dystrophy 2, autosomal recessive
Parent terms: is a autosomal recessive disease; is a corneal endothelial dystrophy; is a physical disorder
